Organism: Rattus norvegicus
Source: Gene Ontology annotations
Aspect: biological process
Further genes annotated only to more specific terms: 470
Evidence codes: IEA electronic annotation; ISO sequence orthology

Genes annotated directly (3):
- Calcr (calcitonin receptor): involved in, IEA
- Rras (RAS related): involved in, IEA; ISO
- Tet2 (tet methylcytosine dioxygenase 2): involved in, ISO

Genes annotated directly: acts upstream of or within, ISO (6):
- Srf (serum response factor)
- Id2 (inhibitor of DNA binding 2)
- Sco1 (synthesis of cytochrome C oxidase 1)
- Cox10 (cytochrome c oxidase assembly factor heme A:farnesyltransferase COX10)
- Coa5 (cytochrome C oxidase assembly factor 5)
- Cited2 (Cbp/p300 interacting transactivator with ED-rich tail 2)

GO term: leukocyte differentiation
The process in which a relatively unspecialized hemopoietic precursor cell acquires the specialized features of a leukocyte. A leukocyte is an achromatic cell of the myeloid or lymphoid lineages capable of ameboid movement, found in blood or other tissue.
Identifier: GO:0002521
Synonyms: immune cell differentiation; leucocyte differentiation
Parent terms: is a cell differentiation; part of hemopoiesis
Child terms with annotated genes: myeloid leukocyte differentiation (183); mononuclear cell differentiation (398)
